Organism: Pseudomonas aeruginosa PAO1
Source: Gene Ontology annotations
Aspect: biological process
Evidence codes: IBA biological aspect of ancestor; IDA direct assay; IEA electronic annotation; IMP mutant phenotype

Genes annotated directly (15):
- hemB (delta-aminolevulinic acid dehydratase): involved in, IBA
- cyoE2: involved in, IEA
- nirJ: involved in, IMP PMID:8982003; IBA
- hemH (ferrochelatase): involved in, IEA; IBA
- nirN (cytochrome C): involved in, IDA PMID:25204657
- PA0510 (uroporphyrin-III C-methyltransferase): involved in, IMP PMID:8982003
- nirD (assimilatory nitrite reductase small subunit): involved in, IMP PMID:8982003
- PA0512: involved in, IMP PMID:8982003; IEA
- nirL: involved in, IMP PMID:8982003; IEA
- PA0513: involved in, IMP PMID:8982003
- hemN (oxygen-independent coproporphyrinogen-III oxidase): involved in, IMP PMID:9767567
- PA0113 (protoheme IX farnesyltransferase): involved in, IEA; IBA
- hemC (porphobilinogen deaminase): involved in, IBA; IEA
- hemF (coproporphyrinogen III oxidase): involved in, IBA; IEA
- hemE (uroporphyrinogen decarboxylase): involved in, IBA

Further genes annotated to more specific terms (3):
cobA, cysG, PA0112

GO term: heme biosynthetic process
The chemical reactions and pathways resulting in the formation of heme, any compound of iron complexed in a porphyrin (tetrapyrrole) ring, from less complex precursors.
Identifier: GO:0006783
Synonyms: haem biosynthesis; haem biosynthetic process; heme anabolism; heme biosynthesis; heme formation; heme synthesis
Parent terms: is a porphyrin-containing compound biosynthetic process; is a heme metabolic process; is a pigment biosynthetic process
Child terms with annotated genes: heme A biosynthetic process (1); siroheme biosynthetic process (3); heme O biosynthetic process (2)
